Organism: Canis lupus familiaris
Source: Gene Ontology annotations
Aspect: cellular component
Evidence codes: IBA biological aspect of ancestor; IEA electronic annotation

Genes annotated directly (6):
- A0A8I3P345: part of, IBA
- GRPEL1 (GrpE like 1, mitochondrial): part of, IBA; IEA
- LOC102152446 (coronin-7): part of, IEA
- DNAJC19 (DnaJ heat shock protein family (Hsp40) member C19): part of, IBA; IEA
- DNAJC15 (DnaJ heat shock protein family (Hsp40) member C15): part of, IEA
- TIMM44 (translocase of inner mitochondrial membrane 44): part of, IBA

GO term: PAM complex, Tim23 associated import motor
Protein complex located on the matrix side of the mitochondrial inner membrane and associated with the TIM23 mitochondrial import inner membrane translocase complex (GO:0005744); ATPase motor activity to drive import of proteins into the mitochondrial matrix.
Identifier: GO:0001405
Synonyms: mitochondrial import motor; PAM complex; pre-sequence translocase-associated import motor; presequence translocase-associated import motor
Parent terms: is a inner mitochondrial membrane protein complex; part of TIM23 mitochondrial import inner membrane translocase complex; part of mitochondrial matrix
